# GOBP_RESPONSE_TO_MUSCLE_ACTIVITY

Organism: Homo sapiens
Source: MSigDB 2026.2.Hs, GO biological process

response to muscle activity

Members (28):
- ABCG5 (ATP binding cassette subfamily G member 5)
- ABCG8 (ATP binding cassette subfamily G member 8)
- ADSL (adenylosuccinate lyase)
- AGT (angiotensinogen)
- ATP5F1A (ATP synthase F1 subunit alpha)
- CAPN3 (calpain 3)
- FIS1 (fission, mitochondrial 1)
- FN1 (fibronectin 1)
- FNDC5 (fibronectin type III domain containing 5)
- IL10 (interleukin 10)
- IL10RA (interleukin 10 receptor subunit alpha)
- ITGA2 (integrin subunit alpha 2)
- ITGA5 (integrin subunit alpha 5)
- ITGB1 (integrin subunit beta 1)
- METRNL (meteorin like, glial cell differentiation regulator)
- MIR762 (microRNA 762)
- MSTN (myostatin)
- MYOG (myogenin)
- PERM1 (PPARGC1 and ESRR induced regulator, muscle 1)
- POSTN (periostin)
- PPARGC1A (PPARG coactivator 1 alpha)
- PRKN (parkin RBR E3 ubiquitin protein ligase)
- RBP4 (retinol binding protein 4)
- RYR2 (ryanodine receptor 2)
- SLC38A2 (solute carrier family 38 member 2)
- SLC7A5 (solute carrier family 7 member 5)
- SRD5A1 (steroid 5 alpha-reductase 1)
- TOMM20 (translocase of outer mitochondrial membrane 20)

Exact source: GO:0014850
